Organism: Schizosaccharomyces pombe
Source: PomBase single-locus phenotype annotations

Genes whose perturbation gives this phenotype (7):
- orc1 (origin recognition complex subunit Orc1): cdc30-2H4 (unknown, Not assayed or wild type, Flow cytometry data) PMID:18667534
- mcm4 (MCM DNA helicase complex subunit Mcm4): cdc21-M68 (unknown, Not assayed or wild type, Flow cytometry data) PMID:18667534
- cdc20 (DNA polymerase epsilon catalytic subunit Cdc20): cdc20-M10 (unknown, Not assayed or wild type, Flow cytometry data) PMID:18667534
- mis4 (adherin Mis4): mis4-242 (amino_acid_mutation, Not assayed or wild type, Flow cytometry data) PMID:11882285
- yox1 (MBF complex corepressor Yox1): yox1delta (deletion, Flow cytometry data) PMID:28903048
- mcm7 (DNA replication licensing factor Mcm7): mcm7-98 (nucleotide_mutation, Not assayed or wild type, Flow cytometry data) PMID:11606526
- spd1 (ribonucleotide reductase (RNR) inhibitor): spd1delta (deletion, Flow cytometry data) PMID:28903048

Phenotype: normal duration of mitotic S phase
A cell cycle phenotype in which the duration of S phase of the mitotic cell cycle is normal (i.e. indistinguishable from wild type).
Identifier: FYPO:0001532
Parent terms: is a normal mitotic S phase progression
